# NTRK3

Organism: Homo sapiens
Source: Harmonizome dataset Pathway Commons Protein-Protein Interactions
Set type: interacting protein
Association: protein-protein associations from low-throughput or high-throughput protein-protein interaction data
Measurement: association by data aggregation

neurotrophic tyrosine kinase, receptor, type 3. This gene encodes a member of the neurotrophic tyrosine receptor kinase (NTRK) family. This kinase is a membrane-bound receptor that, upon neurotrophin binding, phosphorylates itself and members of the MAPK pathway. Signalling through this kinase leads to cell differentiation and may play a role in the development of proprioceptive neurons that sense body position. Mutations in this gene have been associated with medulloblastomas, secretory breast carcinomas and other cancers. Several transcript variants encoding different isoforms have been found for this gene. [provided by RefSeq, Jul 2011] (NCBI Entrez Gene Database, 4916)

Genes (42):
- APP (amyloid beta precursor protein)
- BEX3 (brain expressed X-linked 3)
- CRK (CRK proto-oncogene, adaptor protein)
- CRKL (CRK like proto-oncogene, adaptor protein)
- DOK5 (docking protein 5)
- DYNLL1 (dynein light chain LC8-type 1)
- EHD4 (EH domain containing 4)
- FRS2 (fibroblast growth factor receptor substrate 2)
- FRS3 (fibroblast growth factor receptor substrate 3)
- GAB1 (GRB2 associated binding protein 1)
- GRB2 (growth factor receptor bound protein 2)
- HRAS (HRas proto-oncogene, GTPase)
- HSP90AA1 (heat shock protein 90 alpha family class A member 1)
- HSP90AB1 (heat shock protein 90 alpha family class B member 1)
- HTR2A (5-hydroxytryptamine receptor 2A)
- IRAK1 (interleukin 1 receptor associated kinase 1)
- IRAK3 (interleukin 1 receptor associated kinase 3)
- JUN (Jun proto-oncogene, AP-1 transcription factor subunit)
- KIDINS220 (kinase D interacting substrate 220)
- KRAS (KRas proto-oncogene, GTPase)
- MAPK1 (mitogen-activated protein kinase 1)
- MAPK14 (mitogen-activated protein kinase 14)
- MAPK3 (mitogen-activated protein kinase 3)
- MCF2L (MCF.2 cell line derived transforming sequence like)
- NGFR (nerve growth factor receptor)
- NRAS (NRAS proto-oncogene, GTPase)
- NTF3 (neurotrophin 3)
- PKM (pyruvate kinase M1/2)
- PLCG1 (phospholipase C gamma 1)
- PTPN1 (protein tyrosine phosphatase non-receptor type 1)
- PTPN11 (protein tyrosine phosphatase non-receptor type 11)
- RASA1 (RAS p21 protein activator 1)
- RASGRF1 (Ras protein specific guanine nucleotide releasing factor 1)
- RIT1 (Ras like without CAAX 1)
- RIT2 (Ras like without CAAX 2)
- SHC1 (SHC adaptor protein 1)
- SHC2 (SHC adaptor protein 2)
- SOS1 (SOS Ras/Rac guanine nucleotide exchange factor 1)
- SQSTM1 (sequestosome 1)
- STAT3 (signal transducer and activator of transcription 3)
- TIAM1 (TIAM Rac1 associated GEF 1)
- TNK2 (tyrosine kinase non receptor 2)

Link: http://www.ncbi.nlm.nih.gov/gene/4916
